Structure: ABpraapapa
Species: Caenorhabditis elegans
Database: WormBase anatomy annotations
Description: embryonic cell
Identifier: WBbt:0005872
Parent terms: is a embryonic cell

Genes expressed here (6):
- unc-130 (Forkhead box protein unc-130): WBPaper00004379 | enriched, WBPaper00061340
- alr-1 (Homeobox ARX homolog alr-1): WBPaper00040986 | enriched, WBPaper00061340
- ten-1 (EGF-like domain-containing protein;Teneurin-1;Tox-GHH domain-containing protein): WBPaper00025239
- hcp-3 (Histone H3-like centromeric protein hcp-3): uncertain, WBPaper00005281
- elt-6 (Transcription factor elt-6): WBPaper00004833
- egl-18 (Putative transcription factor egl-18): WBPaper00004833

Genes expressed here: WBPaper00040986 (4):
- cnd-1 (Neurogenic differentiation factor 1)
- myrf-2 (Myelin regulatory factor homolog 2, N-terminal)
- rbm-26 (C3H1-type domain-containing protein;RRM domain-containing protein)
- zip-8 (bZIP transcription factor 8)

Genes expressed here: enriched, WBPaper00061340 (297):
adt-1, AH9.3, aipr-1, arp-6, arrd-1, asp-4, atz-1, bath-38, bbs-9, bed-1, best-20, bra-1, brd-1, C03C10.2, C03C10.5, C04A11.2, C06E1.1, C06E7.4, C08F1.10, C08F1.6, C09G4.4, C17E4.1, C17E4.19, C17E4.2, C17E4.20,
C17H11.2, C24H12.1, C24H12.2, C27B7.2, C34F6.5, C36B1.14, C39D10.5, C40A11.2, C40A11.4, C40A11.6, C43D7.8, C46C11.4, cav-1, ccep-135, ccep-290, cdk-1, ced-10, ced-11, ceh-37, ceh-44, ceh-58, ces-1, cest-29, cey-4, cfp-1,
che-10, che-13, chmp-7, citk-1, clec-12, cnnm-1, cnt-2, cpf-1, cpn-1, crb-1, ctf-18, cya-1, cyn-13, daf-10, daf-19, daf-7, del-2, del-4, dgn-1, dnc-5, drsh-1, duxl-1, dyf-2, EEED8.15, egl-44,
enee-1, eor-1, epg-7, erg-28, erh-2, F15A4.2, F22E5.20, F22E5.7, F28H1.1, F37B12.3, F40G9.6, F42G2.2, F47E1.4, F48E3.6, F48E3.9, F52B5.7, F56A8.4, F56A8.5, F59B10.2, famh-161, fat-4, fbxa-103, fbxb-1, fbxb-10, fbxb-100,
fbxb-102, fbxb-115, fbxb-18, fbxb-19, fbxb-37, fbxb-45, fbxb-65, fbxb-66, fbxb-67, fbxb-69, fbxb-70, fbxb-77, fbxb-78, fbxb-8, fbxb-88, fbxc-19, fbxc-20, fbxc-29, fbxc-51, fbxc-53, fmi-1, fsn-1, gcna-1, gcs-1, gem-4,
gfl-1, gphr-2, gst-25, hda-2, hil-2, hil-3, his-24, hlh-14, hlh-3, hmg-1.1, hmg-1.2, hmg-11, hpl-2, hrpa-1, hst-3.2, htz-1, ift-20, igcm-1, igcm-4, ilys-1, ins-2, ins-3, inx-2, inx-3, jbts-14,
jmjd-3.2, K01A6.5, K02B12.2, K04F10.2, K04G2.10, kbp-2, kle-2, knl-2, lelo-3, lem-3, lin-11, lin-28, lron-11, M01D1.12, M04F3.5, M163.8, M57.2, mat-3, met-1, mfap-1, mis-12, mix-1, mks-6, mob-3, mom-4,
mom-5, mtx-1, mus-81, ncbp-2, nop-1, nphp-1, nphp-4, npp-16, npp-26, npp-4, nrfl-1, nssp-1, nssp-81, oma-1, osm-5, osm-6, pcmd-1, phf-10, phf-30, R01H2.8, R04A9.7, R04A9.9, R04E5.9, R07E5.17, R08B4.3,
R13A5.11, ral-1, rnr-2, rsa-1, rsa-2, sap-49, sas-5, sdz-14, sdz-5, set-3, sft-1, sgo-1, skr-19, skr-20, skr-21, sld-5, smgl-2, smu-1, smu-2, snr-1, snr-3, snrp-40.1, spe-43, spr-2, srh-200,
sto-1, str-81, supr-1, swsn-2.2, swsn-4, swsn-9, sys-1, T01B10.5, T02E9.5, T04D1.2, T04H1.5, T06A10.107, T09A12.1, T16A1.10, T18D3.5, T22B7.4, T22D1.5, T24C4.2, T26A8.3, T27A1.2, T27F6.1, T27F6.10, T28B8.1, tag-342, tag-4,
tag-52, tba-1, tbb-4, tcl-2, tctn-1, tmem-138, tmem-17, tmem-231, trpa-1, trpp-11, ttx-1, ugt-50, unc-119, unc-33, unc-75, unk-1, vab-2, ver-3, W04A8.1, W04A8.3, W10D9.1, wdr-83, wrm-1, Y106G6H.16, Y17G9B.11,
Y17G9B.2, Y18H1A.2, Y27F2A.8, Y37E3.30, Y41D4A.3, Y44E3A.1, Y45G5AM.4, Y45G5AM.5, Y45G5AM.7, Y46G5A.8, Y47G6A.31, Y50D4A.1, Y51H7C.15, Y71F9AL.6, Y71F9AL.7, Y75B8A.18, Y94H6A.3, Y95D11A.3, zig-4, ZK1127.3, ZK643.2, ztf-11
